Gene list: Temporal arteritis
Species: Homo sapiens
Database: Enrichr library Rare Diseases GeneRIF ARCHS4 Predictions
Set type: genes associated with a disease
Resource: https://www.ncbi.nlm.nih.gov/gene/about-generif

Genes (200):
RASSF5, MGAT1, LILRB1, GMIP, PILRA, NIPAL4, CD68, APOL3, OASL, MOB3C, HLA-E, CCR1, TLR2, CD53, TYROBP, PTGS2, SLC15A3, SECTM1, SPHK1, IFI30, LILRB4, ARHGAP30, ADA2, CYTH4, ICAM1,
EFHD2, PARP10, SRC, HLA-A, TCIRG1, GRAMD1A, UNC93B1, TNIP1, FFAR3, TAP1, WIPF1, STAT6, ZC3H12A, SIRPA, CCL3L3, PIM3, SPI1, MMP19, CD4, ELL, GPR84, OAS2, LCP1, ADGRE2, IFI35,
BCL3, SMAP2, MX2, SLC2A6, VAV1, EMILIN2, PSAP, SLAMF1, NFKB1, CMPK2, IFNGR2, C5AR1, RHOG, SQOR, SIGLEC9, PTPN6, CD40, IER3, ADORA2A, LILRB2, MAPKAPK2, ZNFX1, NINJ1, NEURL3, FCGRT,
IRF7, NFKBIE, EPSTI1, PIK3R5, CLEC4E, MAN2B1, LACTB, PARP14, RNF19B, ARRB2, ACSL1, TOM1, SLAMF7, PRKCD, CXCL3, VASP, TMEM127, ACOD1, MYO1G, TLR8, TRAF1, PTAFR, IL15RA, FCER1G, NCF1,
TNF, IFIH1, LILRA6, RHBDF2, GPR132, CCRL2, SBNO2, PLEKHO1, LCP2, CCR5, CTSZ, TNFRSF1B, IL1RN, STAT5A, PPP1R18, NPL, SOCS1, IL4R, IL1B, BCL2A1, TNFAIP8, ARAP1, ARID5A, SLC43A2, IRAK2,
GRN, TICAM1, TNFRSF14, PLAUR, LYN, MSC, CYTH1, GPSM3, RELB, SUSD6, AMPD3, NCF1B, IRF9, OAS1, IL27, NFKB2, IL10, IRF1, AP5B1, PLEK, PLEKHO2, NCF2, NCF1C, FMNL1, HCLS1,
SAMSN1, ARHGAP31, ADPRH, LILRB3, GBP2, TNFAIP2, EHD1, LAPTM5, PTPN1, TYMP, SOCS3, ELF4, ISG20, ITGAX, TRIM25, HCK, HELZ2, DHX58, CEBPB, IFIT3, OSCAR, ADAM8, LITAF, SIGLEC1, PFKFB3,
HLA-B, AQP9, PML, THEMIS2, CD80, APOBR, NOD2, CTSS, CD274, SOD2, CASP5, MYO9B, AOAH, FGR, IL10RA, OGFR, GBP1, C3AR1, STXBP2, LGALS9, STX11, DRAM1, PIK3AP1, IRF5, PARP12
